# AGFG1

Organism: Homo sapiens
Source: miEAA, NPInter mature

microRNAs (26):
hsa-miR-5195-3p hsa-miR-195-3p hsa-miR-509-3p hsa-miR-144-3p hsa-miR-509-3-5p hsa-miR-338-3p hsa-miR-101-3p hsa-miR-217-5p hsa-miR-573 hsa-miR-103a-2-5p hsa-miR-1914-3p hsa-miR-145-3p hsa-miR-32-3p hsa-miR-141-3p hsa-miR-16-2-3p hsa-miR-107 hsa-miR-590-3p hsa-miR-495-3p hsa-miR-187-3p hsa-miR-1278 hsa-miR-3074-3p hsa-miR-200a-3p hsa-miR-4263 hsa-miR-136-3p hsa-miR-6807-3p
hsa-miR-1184
